microRNA set: BAG3
Species: Homo sapiens
Database: miEAA, miRTarBase mature

microRNAs (4):
hsa-miR-221-3p hsa-miR-143-3p hsa-miR-34a-5p hsa-miR-26b-5p
